# APBB1

Organism: Homo sapiens
Source: miEAA, NPInter mature

microRNAs (33):
- hsa-miR-101-3p
- hsa-miR-1205
- hsa-miR-1268a
- hsa-miR-128-3p
- hsa-miR-1286
- hsa-miR-148a-3p
- hsa-miR-148b-3p
- hsa-miR-149-3p
- hsa-miR-152-3p
- hsa-miR-15a-3p
- hsa-miR-15b-3p
- hsa-miR-17-3p
- hsa-miR-1910-5p
- hsa-miR-1972
- hsa-miR-2355-5p
- hsa-miR-27a-3p
- hsa-miR-27b-3p
- hsa-miR-3147
- hsa-miR-3176
- hsa-miR-3186-3p
- hsa-miR-331-3p
- hsa-miR-33b-3p
- hsa-miR-4267
- hsa-miR-4274
- hsa-miR-497-3p
- hsa-miR-501-3p
- hsa-miR-515-3p
- hsa-miR-519e-3p
- hsa-miR-550a-5p
- hsa-miR-624-3p
- hsa-miR-760
- hsa-miR-766-3p
- hsa-miR-92a-1-5p
